Factor: Rarb (retinoic acid receptor, beta)
Species: Mus musculus
Database: ChIP-Atlas target genes
Method: ChIP-seq peaks within 1 kb of the transcription start site, averaged over public experiments; at most 1,000 genes are listed

Genes ranked by mean peak score (363):
Trim29, Fanci, Exosc2, Adam5, Slc38a5, Gpr141, Trib3, Ilf2, Tdpoz3, Tas2r134, Gnl2, Depdc1a, Avpr1a, Cxcl5, Prss47, Pak3, H4c8, AU018091, Fxyd1, Trim34a, Cmas, Stk3, Lilrb4b, Prss51, Asb2,
Tpcn2, Mboat1, Slx4ip, Olfm5, Gpm6a, Ankrd66, Inmt, Kcnn2, Mettl14, Acp6, Fuca2, Ikzf4, Etv3l, Or4a67, Zic4, Slc2a9, Gas1, Foxp2, Akap17b, Vgll4, Fabp6, Slc44a3, Mill1, Agbl5, Igfbp2,
Defb8, Mynn, Iigp1, Garin1b, Scgb2b1, Eif4ebp2, Dcpp1, Pabpc5, Eif2s3y, Snorc, Sanbr, Cnga1, Ifna6, Gfpt2, Rnase4, H2-Eb2, Coro6, Ang, Dcpp3, Gtf2a1l, Ostn, Relt, Retnla, Meikin, Cd22,
Pros1, Pde4a, Alx4, Fmc1, Il1b, Wipf2, Rftn2, Zfp846, Dytn, Echdc2, B3gat1, Chpf2, Or8b43, Toporsl, Pnp, Or2b11, Nol6, Ly6l, Lamp5, Stbd1, Cped1, Ak5, Cdh26, Rpl37rt, Ppp6r3,
Herc6, Alox12b, Fbxo31, Tlr3, Ctnna3, Xlr4a, Vmn1r188, Ms4a20, Dclk3, Crebzf, Ces2a, Stc2, Lmo3, Ces1f, Brk1, Cyp3a16, Rad51d, Knl1, Jsrp1, Paip1, Frmpd3, Mark4, Cbx4, Gria3, Dgat2,
Strip1, Scgb2b3, Kif2b, Zp1, Actrt1, Srpx2, Trarg1, Sspn, Gcm2, Prdx3, Scgb2b2, Musk, Cd200r4, Irak3, Slc66a3, Or8g2b, 4930474N05Rik, Tfpi, Sema3g, Papln, Celf2, Paqr5, Klra12, Hsd3b3, Krtap5-25,
Epb41l3, Dennd1c, Cyp2d9, Pomgnt2, Or8b1c, Or4p8, Ott, Gm15107, Gm15085, Shox2, Cntnap5b, Pde6b, Dcpp2, Rtkn, Oas1d, Mad2l2, Draxin, Cyp2f2, Sult2a7, Proca1, Gpr174, En2, Ube2dnl2, Or51e1, Nxf3,
C130073F10Rik, Alox5ap, Ier2, Shank1, Zfp710, Smarca1, Vmn2r55, Ucn3, Scaper, Sacm1l, Cox7a1, C1qtnf2, Zcchc9, Chic1, Or10ak13, Il22ra2, Alms1, Aldh1a7, Zfp57, Ndufs7, H2aj, Fam3c, Emp2, Tm7sf3, Cabp2,
Sorl1, Mgrn1, Cel, Ndufs5, Rttn, Rffl, Or52n4, Ifi44l, Gmip, Cav1, Lsm6, Card6, Vmn2r23, Efr3b, Cmklr1, Ltbp1, Itprid1, Cntnap3, Slco1a5, Tyr, Rxfp1, Nxf2, Enpep, Polr3e, Stau2,
Pax2, Mrgpra2a, Kdm5a, Grem2, Nfix, Cldn34c4, Nudt11, Ano2, Siglecl2, Zfyve9, Sema3f, Or14j1, Islr, Smc5, Twf2, Ampd3, Ldlrad4, Ticrr, Or5p62, Or10g3b, Or8u10, Muc16, Lypd6, Fyb1, Ceacam11,
Arhgap24, Ccdc121, Tacr2, Rapsn, Pcx, Cryba1, Serf2, Lrrn3, Slc1a3, Pabpc2, Oxgr1, Lrat, Gap43, Zic1, Ifi214, Cxxc4, Clic5, Cldn19, Acbd6, Klri1, R3hdm2, Gm7609, Commd1, Cacng7, 1700019A02Rik,
Lypd2, Phf5a, H4f16, Aco2, Snupn, Slc4a4, Qrfpr, Adra2b, Cyp3a57, Lzts2, Slamf7, Exd2, Vmn1r210, Slitrk3, Scyl3, Rsad2, Pmch, Pdgfrl, Pate4, Or8b1d, Or51f23b, Mixl1, Mef2b, Hba-x, Krtap4-21,
Krtap4-20, Epgn, Col6a6, Bpifb1, Aadacl2fm2, Syt17, Nectin4, Wbp4, Usp17lb, Pcdh17, Elf1, Slco2b1, Csf2rb2, Caap1, Ffar1, Sav1, Pmvk, Hpgds, Gnb5, Smco3, Or4d1, Mknk1, Unc45a, Chrac1, 4930503B20Rik,
Spp1, Pcdhb9, Mcf2, Dcdc2c, Bzw1, Zfp317, Serpina1d, Unc50, Coa5, Fcer2a, Frmd4a, Lrrc74b, Ubc, Shb, Tc2n, Gapvd1, Dbx1, Nme8, Cdh19, Sulf1, Ms4a4d, Exosc5, Bckdha, Gria1, Mrpl16,
Uqcrc2, Slc6a14, Shld1, Galm, Zfp1006, Zscan20, Gng7, Nat8, Guf1, Cmpk2, Dtwd2, Atp7b, Atp7a
